microRNA set: AUCAGGG
Species: Mus musculus
Database: miEAA, miRBase Seed family mature

microRNAs (3):
mmu-miR-465a-3p, mmu-miR-465c-3p, mmu-miR-465b-3p
